# TG(20:1(11Z)/22:5(7Z,10Z,13Z,16Z,19Z)/20:3(5Z,8Z,11Z))

Organism: Homo sapiens
Source: Harmonizome dataset HMDB Metabolites of Enzymes
Set type: metabolite
Association: protein-metabolite associations by manual literature curation
Measurement: association by literature curation

Genes (34):
- CPT2 (carnitine palmitoyltransferase 2)
- LIPA (lipase A, lysosomal acid type)
- PNLIP (pancreatic lipase)
- LIPF (lipase F, gastric type)
- APOB (apolipoprotein B)
- PNPLA4 (patatin like domain 4, phospholipase and triacylglycerol lipase)
- PNLIPRP2 (pancreatic lipase related protein 2 (gene/pseudogene))
- MTTP (microsomal triglyceride transfer protein)
- LIPE (lipase E, hormone sensitive type)
- DGAT2 (diacylglycerol O-acyltransferase 2)
- DGAT1 (diacylglycerol O-acyltransferase 1)
- APOE (apolipoprotein E)
- MOGAT3 (monoacylglycerol O-acyltransferase 3)
- MOGAT1 (monoacylglycerol O-acyltransferase 1)
- P4HB (prolyl 4-hydroxylase subunit beta)
- APOA5 (apolipoprotein A5)
- CPT1B (carnitine palmitoyltransferase 1B)
- APOA4 (apolipoprotein A4)
- LIPC (lipase C, hepatic type)
- CEL (carboxyl ester lipase)
- MGLL (monoglyceride lipase)
- SLC27A1 (solute carrier family 27 member 1)
- CES1 (carboxylesterase 1)
- LPL (lipoprotein lipase)
- PLB1 (phospholipase B1)
- CPT1A (carnitine palmitoyltransferase 1A)
- LIPG (lipase G, endothelial type)
- CETP (cholesteryl ester transfer protein)
- PNPLA3 (patatin like domain 3, 1-acylglycerol-3-phosphate O-acyltransferase)
- MOGAT2 (monoacylglycerol O-acyltransferase 2)
- PNLIPRP1 (pancreatic lipase related protein 1)
- APOA1 (apolipoprotein A1)
- CD36 (CD36 molecule (CD36 blood group))
- APOC3 (apolipoprotein C3)

Link: http://www.hmdb.ca/metabolites/HMDB50814
